Organism: Homo sapiens
Source: Harmonizome dataset TargetScan Predicted Conserved microRNA Targets
Set type: microRNA
Association: target gene-microRNA associations predicted using conserved miRNA seed sequences
Measurement: association by computational motif search

Genes (486):
HOXC5, G6PD, QTMAN, PLPPR2, B4GALNT1, OLR1, RCVRN, PHF13, STIM1, ADGRA2, CACNA2D1, C5orf63, ABCG4, DNMT3A, NAV3, GLIS1, STAG1, PRR15L, KRTAP10-2, KRTAP10-9, NCOA5, TTC1, CSRP1, DISP2, GABRA3,
SV2A, UBE2R2, TNS4, CLDN19, HK1, TEAD3, SDF2, CCDC102A, SH3GLB2, RAP1GAP, MYO1F, PRPF4, BSN, MAPK8IP3, TMT1B, ARC, MRTFA, SARM1, LRP1, AP5S1, UBE2Z, SH3KBP1, TLN1, RAB22A, FAM53C,
EGLN2, FBXO46, CYP46A1, FOXJ3, ASXL1, TMEM201, RASA4, R3HDM2, MCRS1, APMAP, C11orf16, HBEGF, CBX6, LINC02909, PEAR1, NT5M, GATAD2B, ATG9A, GPRC5B, PPP1R1B, MRPL49, MAP1A, FMNL3, ACTR1A, NR5A1,
MARCHF4, MMP11, UBOX5, FGF9, SDC1, PRKACA, MPZ, CCDC120, TMEM229B, ETF1, RAB3D, PODN, MBD6, CELSR3, LSM12, HSD17B8, IL22RA1, ZFHX2, CAMK2A, SSR3, ZMYM3, ACVRL1, SRC, SUSD5, FAXC,
FBXO41, BEAN1, FAM120C, ESRRG, KAT7, DUSP3, ATG13, ZBTB44, VAT1, NALF2, CYP27B1, DOLPP1, JMJD7-PLA2G4B, VASP, SH3PXD2B, RAPGEF2, MRAP2, PSKH1, WBP2, CDK16, CNIH2, LRP3, LINC02874, CBX5, GOT1,
SEMA3F, TMEM132E, CCDC86, BTG2, SLC25A23, IGF1, NLE1, SET, VAV2, SLC22A8, SHROOM4, RBMS2, AFAP1L1, TAF9B, HOXA11, ATP1B2, IP6K1, ATP6V0A1, RNF44, CBL, EFNB1, ABCC5, RAB1B, KRT80, PCBP4,
THTPA, ZNF740, TSPAN9, ACACA, SLC35H1, FSTL1, NLGN4Y, CPLX2, EPB41L4B, ZDHHC8, PBX1, SPATS2L, LINGO1, RNF144A, TTC39A, SLC50A1, MXD3, MTHFD1, TBC1D20, CCDC92, DFFA, GALNT2, ELAVL3, TUB, PDE2A,
PCIF1, RAB11FIP4, CDK2AP2, SCN2B, PLEKHG5, GAL3ST3, SETD1A, TBC1D25, FBXO11, RGMB, DTX4, CWF19L1, APBB1, CAPN8, FAM120A, DRD2, CYP26B1, TMC6, WWP2, EDA, NLGN2, B4GALT3, DRG2, MARK2, RNF121,
VAMP2, FA2H, GAS7, CTDSPL, BAHD1, MED20, LMX1B, SMPDL3B, RETREG2, ZFYVE27, MAP3K10, ADAMTS19, GGA2, ITM2C, FOXO4, ANKRD54, IFITM5, DUSP5, CRHR1, MSRB1, PTK2B, DHDDS, ADAMTS10, ATPAF1, VAMP1,
NPTXR, CYB5R1, ARHGAP39, BCAP31, SLC17A7, BRD2, BAZ2A, NR1H2, TBC1D4, NOVA1, PPP1R12A, SDK2, NLGN4X, ZNF106, GALNT17, KLHDC3, U2AF2, SLC25A44, SCNM1, KDM6A, TNFAIP8L2-SCNM1, TMEM37, SYNGR1, EPHX1, ELAPOR1,
NECAB3, MICALL1, CPEB2, TRIM39, BRPF3, NUDT16, SLC35E4, EEF1A1, VANGL1, DVL3, ORMDL3, CNTNAP1, NSMF, AK1, NAA60, KCNH5, DDX42, MARCKS, SMARCD1, LRRC59, LPCAT3, PTPRU, GPSM1, SLC45A3, PPARGC1A,
PBX2, PDE3A, EHD2, FSTL4, JADE2, KIF21B, SPNS2, FOXN2, STK32B, KCNAB1, DESI1, TRIM62, YKT6, MAP1LC3A, ERBB2, ABLIM3, SENP3, SAP30L, ADISSP, KPLCE, SRCIN1, HIP1R, CSNK1G1, QKI, ANKS6,
BCL2L1, CACNB1, KCNK3, SAMD12, LOXL1, HDAC6, DCHS1, RTN3, DCAF15, TCF19, PCDH7, CACHD1, ZNF385A, UBE2W, CDK18, F13A1, GMNC, HCN4, KCNG1, ETV5, COMMD10, RASGEF1A, FBXL20, ATP8B2, SORCS3,
CD276, GID4, ELN, C6orf89, MICOS10, CSRNP3, PAX4, UBAP1, UBALD1, AKAP5, KPNA6, WDTC1, ST8SIA2, BEGAIN, FAM76A, KLHL5, CAMTA2, RBM14, PPP2R3A, PPT2, NECTIN1, GNB2, OSBPL8, RAD51D, INHBB,
STX1B, NFASC, CSMD2, MDGA2, ADAMTS4, RAB15, SRGAP3, SCAF1, METTL17, CSF1, WDR82, GSE1, NACC1, ADRA2A, DLG4, VAV3, CNOT3, SYNPO2L, LURAP1, GNAI2, PDAP1, NFE2L1, PLCB3, KMT2B, SHANK3,
DESI2, ATXN7L3, JPH2, TAL1, FLNA, UNK, SZRD1, NPTX1, SYVN1, AXIN1, MAP3K14, MDGA1, USP46, CREBZF, HIF1AN, LUZP1, TSPAN33, GIGYF1, ZHX3, OTULINL, CSRNP1, CDH5, LHFPL4, ZNF689, MTHFR,
CRTC3, VANGL2, DMBX1, SLC1A4, IMPDH1, NCDN, FOXO3, ETV6, PHLPP2, ZNF710, LRRC15, OPN1MW, PPP1R9B, FAM43B, CLN6, BCL7A, RARA, SLC7A8, FMOD, MEF2C, HPCAL4, CFL1, MAP4, MED1, ZNF280D,
KMT2D, MCL1, MSI1, PHF24, ERF, TTC9, CTNS, HMGA1, SFN, CPNE5, ENG, CRELD1, UBTF, FOXN3, DTX3L, STRN, CXCR5, BCL2L2, PFKFB2, POU3F1, USP31, TTC7A, TET3, STK35, SRF,
SPATA2, SMARCA5, CAMK2N2, KLF12, WIZ, TNRC6C, EXOC7, CEBPB, FAF2, ATG7, CCDC97, CAMK2D, GLUL, STUM, CHD5, MLLT6, ANKRD52, CELSR1, SSH2, NSD1, AKNA, HAPSTR1, CREBRF, MGLL, MAFA,
ARPIN-AP3S2, AP3S2, VSIR, SMIM12, SBK1, GALNT10, LRRC14, RC3H1, GTPBP1, ELFN2, SOX12

Gene set: hsa-miR-1207-5p
Link: http://www.targetscan.org/cgi-bin/targetscan/vert_70/targetscan.cgi?mirg=hsa-miR-1207-5p
